Axon initial segment
Homo sapiens, Enrichr library Jensen COMPARTMENTS

Set type: proteins located in a subcellular compartment
Resource: http://compartments.jensenlab.org/

Genes (9):
- ANK3 (ankyrin 3)
- BIN1 (bridging integrator 1)
- CAMK2D (calcium/calmodulin dependent protein kinase II delta)
- CCK (cholecystokinin)
- KCNQ2 (potassium voltage-gated channel subfamily Q member 2)
- KCNQ3 (potassium voltage-gated channel subfamily Q member 3)
- NFASC (neurofascin)
- NRCAM (neuronal cell adhesion molecule)
- SCN8A (sodium voltage-gated channel alpha subunit 8)
